# GO0000086 g2 m transition of mitotic cell cycle

Organism: Homo sapiens
Source: miEAA, miRWalk GO mature

microRNAs (189):
hsa-miR-146b-5p, hsa-miR-130b-3p, hsa-miR-215-5p, hsa-let-7a-5p, hsa-miR-520b-3p, hsa-miR-30e-5p, hsa-miR-153-3p, hsa-miR-181b-5p, hsa-miR-320b, hsa-miR-101-3p, hsa-miR-504-5p, hsa-miR-149-5p, hsa-miR-519c-3p, hsa-miR-141-3p, hsa-miR-505-5p, hsa-miR-885-5p, hsa-miR-26b-3p, hsa-miR-339-5p, hsa-miR-520h, hsa-miR-455-3p, hsa-let-7b-5p, hsa-miR-30c-5p, hsa-miR-183-5p, hsa-miR-92a-3p, hsa-miR-146a-5p,
hsa-miR-103a-3p, hsa-miR-145-5p, hsa-miR-1229-3p, hsa-miR-10b-5p, hsa-miR-22-3p, hsa-miR-19b-3p, hsa-miR-320c, hsa-miR-1226-3p, hsa-miR-298, hsa-miR-196a-5p, hsa-miR-208a-3p, hsa-miR-29c-3p, hsa-miR-125a-5p, hsa-miR-302a-3p, hsa-miR-345-5p, hsa-miR-196b-5p, hsa-miR-423-5p, hsa-miR-663a, hsa-miR-182-5p, hsa-miR-148a-3p, hsa-miR-106a-5p, hsa-miR-324-3p, hsa-miR-193b-3p, hsa-miR-203a-3p, hsa-miR-33a-5p,
hsa-miR-372-3p, hsa-miR-93-3p, hsa-miR-502-3p, hsa-miR-92a-1-5p, hsa-miR-1260b, hsa-miR-590-3p, hsa-miR-423-3p, hsa-miR-15a-5p, hsa-miR-30a-3p, hsa-miR-17-3p, hsa-miR-3196, hsa-miR-425-5p, hsa-miR-330-3p, hsa-miR-760, hsa-miR-454-5p, hsa-miR-542-3p, hsa-miR-519e-3p, hsa-miR-520a-3p, hsa-miR-185-5p, hsa-miR-26b-5p, hsa-miR-99a-5p, hsa-miR-331-3p, hsa-miR-192-5p, hsa-miR-365a-3p, hsa-miR-1180-3p,
hsa-miR-93-5p, hsa-miR-129-2-3p, hsa-miR-92b-5p, hsa-miR-484, hsa-miR-615-3p, hsa-miR-296-3p, hsa-miR-96-5p, hsa-miR-20b-5p, hsa-miR-1301-3p, hsa-miR-503-5p, hsa-miR-222-3p, hsa-miR-505-3p, hsa-miR-106b-5p, hsa-miR-30b-5p, hsa-miR-374b-5p, hsa-miR-378c, hsa-miR-217-5p, hsa-miR-335-5p, hsa-miR-132-3p, hsa-miR-142-3p, hsa-miR-376a-3p, hsa-miR-324-5p, hsa-miR-221-3p, hsa-miR-519a-3p, hsa-miR-17-5p,
hsa-miR-130b-5p, hsa-miR-1227-3p, hsa-miR-519d-3p, hsa-miR-125b-5p, hsa-miR-16-5p, hsa-miR-449b-5p, hsa-let-7f-5p, hsa-miR-346, hsa-miR-942-5p, hsa-miR-3943, hsa-miR-639, hsa-miR-30a-5p, hsa-miR-186-5p, hsa-miR-363-3p, hsa-miR-30e-3p, hsa-miR-424-5p, hsa-miR-212-3p, hsa-miR-10a-5p, hsa-miR-98-5p, hsa-miR-572, hsa-miR-299-5p, hsa-miR-519b-3p, hsa-miR-449a, hsa-miR-301a-3p, hsa-miR-27b-3p,
hsa-miR-29a-3p, hsa-miR-148b-3p, hsa-let-7e-5p, hsa-miR-25-3p, hsa-miR-320a-3p, hsa-miR-378a-3p, hsa-miR-877-5p, hsa-miR-18a-5p, hsa-miR-652-3p, hsa-miR-107, hsa-miR-375-3p, hsa-miR-208b-3p, hsa-let-7i-5p, hsa-miR-34a-5p, hsa-miR-657, hsa-miR-654-3p, hsa-miR-374a-5p, hsa-miR-195-5p, hsa-miR-155-5p, hsa-miR-296-5p, hsa-miR-515-3p, hsa-miR-421, hsa-miR-130a-3p, hsa-miR-7-5p, hsa-miR-941,
hsa-miR-877-3p, hsa-miR-23b-3p, hsa-miR-769-5p, hsa-miR-708-5p, hsa-miR-26a-5p, hsa-miR-181a-5p, hsa-miR-204-5p, hsa-miR-21-5p, hsa-miR-128-3p, hsa-miR-20a-5p, hsa-miR-28-5p, hsa-miR-501-5p, hsa-miR-935, hsa-miR-1-3p, hsa-miR-187-3p, hsa-miR-151a-3p, hsa-let-7b, hsa-miR-210-3p, hsa-miR-134-5p, hsa-miR-302d-3p, hsa-miR-361-5p, hsa-miR-148a-5p, hsa-miR-122-5p, hsa-miR-31-5p, hsa-miR-1296-5p,
hsa-miR-15b-5p, hsa-miR-124-3p, hsa-miR-874-3p, hsa-miR-744-5p, hsa-miR-24-3p, hsa-miR-100-5p, hsa-let-7c-5p, hsa-miR-197-3p, hsa-miR-328-3p, hsa-miR-451a, hsa-miR-132-5p, hsa-miR-99b-3p, hsa-miR-92b-3p, hsa-miR-18a-3p
